microRNA set: extracellular vesicle (GO:1903561)
Species: Rattus norvegicus
Database: miEAA, GO Annotations indirect mature

microRNAs (1):
rno-miR-290
